Organism: Mus musculus
Source: Gene Ontology annotations
Aspect: biological process
Evidence codes: IEA electronic annotation; IMP mutant phenotype; ISO sequence orthology

Genes annotated directly (3):
- Shox2 (SHOX homeobox 2): involved in, IMP PMID:21156168
- Rtn4 (reticulon 4): involved in, IMP PMID:20573699; ISO
- Lrrk2 (leucine-rich repeat kinase 2): involved in, IEA; ISO

Further genes annotated to more specific terms (5):
Bcl11a, Mecp2, Cpe, Il1b, Map3k13

GO term: regulation of branching morphogenesis of a nerve
Any process that modulates the frequency, rate or extent of branching morphogenesis of a nerve.
Identifier: GO:2000172
Parent terms: is a regulation of morphogenesis of a branching structure
Regulates: regulates branching morphogenesis of a nerve
Child terms with annotated genes: positive regulation of branching morphogenesis of a nerve (2); negative regulation of branching morphogenesis of a nerve (3)
